Gene set: Monoatomic Anion Transmembrane Transporter Activity (GO:0008509)
Species: Homo sapiens
Database: Enrichr library GO Molecular Function 2026
Set type: genes annotated to a Gene Ontology molecular function
Resource: http://www.geneontology.org/

Genes (27):
ANO1, AQP6, CCT8L2, CFTR, DCD, LRRC8A, MCOLN1, MCOLN3, MFSD8, PANX1, SLC12A5, SLC19A1, SLC1A1, SLC25A14, SLC25A27, SLC26A1, SLC26A11, SLC26A3, SLC26A4, SLC26A6, SLC39A14, SLC4A1, SLC4A2, SLC4A8, SLC5A5,
SLC5A6, UCP2
